Organism: Rattus norvegicus
Source: miEAA, miRWalk GO mature

microRNAs (3):
rno-miR-125a-5p rno-miR-455-5p rno-miR-125a-3p

microRNA set: GO0006869 lipid transport
